microRNA set: retromer complex (GO:0030904)
Species: Mus musculus
Database: miEAA, GO Annotations indirect mature

microRNAs (88):
mmu-miR-466i-5p, mmu-miR-5125, mmu-miR-1946a, mmu-miR-804, mmu-miR-1b-5p, mmu-miR-717, mmu-miR-3097-3p, mmu-miR-467f, mmu-miR-361-5p, mmu-miR-3471, mmu-miR-30b-5p, mmu-miR-544-5p, mmu-miR-721, mmu-miR-665-3p, mmu-miR-1195, mmu-miR-181a-5p, mmu-miR-339-5p, mmu-miR-130a-3p, mmu-miR-19b-3p, mmu-miR-344e-3p, mmu-miR-669m-5p, mmu-miR-466l-5p, mmu-miR-30e-5p, mmu-miR-362-3p, mmu-let-7b-5p,
mmu-miR-30c-5p, mmu-miR-466d-5p, mmu-miR-1941-5p, mmu-miR-3473d, mmu-miR-1968-5p, mmu-miR-669f-3p, mmu-miR-703, mmu-miR-301b-3p, mmu-miR-10a-5p, mmu-miR-5098, mmu-miR-136-5p, mmu-miR-384-5p, mmu-miR-546, mmu-miR-329-3p, mmu-miR-297b-3p, mmu-miR-149-5p, mmu-miR-1199-5p, mmu-miR-302c-3p, mmu-miR-9-5p, mmu-miR-3110-5p, mmu-miR-574-5p, mmu-miR-743b-3p, mmu-miR-706, mmu-miR-690, mmu-miR-541-5p,
mmu-miR-466p-3p, mmu-miR-802-5p, mmu-miR-7b-5p, mmu-miR-466m-3p, mmu-miR-17-5p, mmu-miR-590-3p, mmu-miR-467g, mmu-miR-148a-3p, mmu-miR-3965, mmu-miR-466n-5p, mmu-miR-466d-3p, mmu-miR-10b-5p, mmu-miR-466b-3p, mmu-miR-466j, mmu-miR-410-3p, mmu-miR-301a-3p, mmu-miR-3089-5p, mmu-miR-466f-3p, mmu-miR-466c-3p, mmu-miR-712-5p, mmu-miR-344d-3p, mmu-miR-466m-5p, mmu-miR-148b-3p, mmu-miR-30d-5p, mmu-miR-24-3p,
mmu-miR-152-3p, mmu-miR-743a-3p, mmu-miR-466h-5p, mmu-miR-130b-3p, mmu-miR-674-5p, mmu-miR-340-5p, mmu-miR-466a-3p, mmu-miR-30a-5p, mmu-miR-466o-3p, mmu-miR-466e-3p, mmu-miR-466k, mmu-miR-19a-3p, mmu-miR-26a-5p
